PYRIDOSTIGMINE
Homo sapiens, DGIdb

Targets (7):
- ACHE (acetylcholinesterase (Yt blood group)): inhibitor; GuideToPharmacology, TEND, TTD, TdgClinicalTrial
- CYP2D6 (cytochrome P450 family 2 subfamily D member 6 (gene/pseudogene)): DTC
- BCHE (butyrylcholinesterase): inhibitor; GuideToPharmacology
- CBX1 (chromobox 1): DTC
- CYP1A2 (cytochrome P450 family 1 subfamily A member 2): DTC
- CYP2C9 (cytochrome P450 family 2 subfamily C member 9): DTC
- CYP3A4 (cytochrome P450 family 3 subfamily A member 4): DTC
